Organism: Homo sapiens
Source: ChEA3 tissue library, heart
Content: genes co-expressed with the factor in samples of this tissue

Co-expressed genes (300):
RP11-648L3.1, KRT8P24, TVP23CP1, TAS2R13, TMPRSS11A, TAS2R19, CTD-2146O16.1, TMPRSS11D, RP4-597J3.1, LECT2, MPO, SPMIP2, EDDM3CP, SFTPA2, RP11-415I12.2, SHOC1, RP11-812D23.1, PLA2G2D, RP11-393I2.2, FPGT-TNNI3K, LRRTM3, KIDINS220, BNIP3P40, EPPIN, LRRC53,
IL1RAPL1, PCDH9, TRAPPC3L, FNDC9, TAS2R43, SLC9C1, RP11-749H20.3, STOX2, MROH9, AL596220.1, ADAM32, SV2C, RP11-373N22.4, H2AC17, COL6A6, TMPRSS11GP, HRK, AC023271.1, RP11-1264N5.1, QKI, CCDC144CP, RP11-406H23.5, L3MBTL4, GDI2P2, ZNF90P1,
NDUFAF4P4, E2F3P2, ARHGAP15, RP11-351O1.4, BIN2P2, GCSAML, GTF2F2P1, CDK4P1, RP11-225N10.3, RP11-108A14.2, RP11-22B10.3, ACOXL, TRPM3, PPARGC1A, B3GAT1, RP11-673D15.8, DGKH, CRYBG3, PTGER3, RICTOR, RBM24, RP5-1092L12.2, PATL2, AC159540.14, RPL21P43,
EIF1AD, KLRC1, PLA2G10, RP11-124L9.1, USP29, ATP5F1AP10, RPS4XP5, RPL12P24, AC009967.3, MFSD8, AC000367.1, RAD51B, RP11-73E6.2, RP11-93L14.1, SERPINA10, IQCF3, CCDC169, RP11-1J11.1, FCRL5, TRPC6, HBG1, RAB37, PTPN20CP, ZBTB10, ZNF781,
EIF5A2P1, MMP7, RIMBP3, RP11-455G16.1, RP11-415D17.1, TAS2R30, TMEM65, ERBB4, AL133244.1, PTAR1, RP11-549L6.2, CTD-2515H24.1, GPR137C, TAS2R50, BTBD8, ZNF292, SLC8A1, RP1-206D15.5, LNX2, LY9, RP11-673D15.9, ARL11, RP11-972L6.2, KCNB2, H3C6,
RP11-74M13.4, GUCY1A2, PPEF2, RPL7P49, RP11-119H12.3, RANBP17, TMPRSS4, NPAS3, ZNF697, IFNW1, RP4-569D19.5, RAPGEF2, POU5F2, TAS2R14, DELEC1, ZNF300P1, RP11-365D23.2, CLDN20, TAS2R64P, CTD-2553L13.7, RP11-123C21.2, RP11-119H12.4, RP11-851M3.1, SFXN5, ANGPTL3,
TMEFF2, RP4-809F4.1, PDLIM5, RP5-837I24.5, GPRIN3, PTBP2, H3C8, PSD3, AC097721.1, HES5, H2AC25, CCDC144BP, CTB-20D2.1, MUC2, MUC17, TIGD1, KRT20, CEACAM7, BPIFA3, SLC26A3, GUCA2A, ARL5B, CCDC102B, MARCKSL1P2, MTND2P5,
CLCA1, SNRPGP18, C9orf72, ALPI, SYCP2, TAS2R20, SEC14L3, FAM221B, AC006461.2, REXO1L12P, TNNI3K, DNAH11, TRIM40, KLHL24, TMIGD1, MARK2P8, VPS50, CEACAM5, RP11-416A17.1, PDE4D, RP11-468E2.6, PLEKHG6, LRRTM2, BARD1, SPATA6L,
INPP4B, IMMP1LP1, ELAVL3, TEX55, ZPBP2, MMP13, TMEM45B, RP11-311B14.1, RP13-395E19.4, PANK3, RP11-51L5.7, PIGR, FBXO15, PRND, RPL21P5, RP11-10L12.2, RP11-407P2.1, DNM1P28, CBX5P1, EEF1A1P2, ARHGAP5, DOCK11P1, RP11-1084J3.1, NXNL2, GLULP5,
CA15P2, H4C11, RPL26P30, CSMD1, C11orf86, SLC7A9, LDHAL6DP, GPR18, CICP19, AL022578.1, TLX2, SFTPA1, HSPE1P19, AC004158.1, SNX13, WDSUB1, HTN3, RP11-93O17.2, TAFA2, NLGN1, SLF1, RP4-595K12.1, DLG2, IGHV4-59, C19orf48P,
RPL3P6, RPS2P45, CDK6, LPP, RP11-484D2.3, TTC33, LHFPL5, SMG1P4, TMEM71, AQP8, PRAC2, RP11-729L2.2, LNPEP, METTL15, PNPT1P1, DUSP15, XRCC2, SUN3, H2BC8, RP11-178C3.8, AGTR2, RP11-362F19.2, FAM111B, GAB1, AL358852.1,
NAT16, RP11-420K10.1, KLF17, CCDC83, TBL1XR1, RALGAPA1P1, CHP2, ANKRD37, H4C15, CSRNP3, CD69, VPS26BP1, ANKRD36, AC073052.1, RP1-319M7.2, CNDP1, RP11-98J23.1, RP11-290P14.2, OR13D1, VPS13C, ZGPAT, CNTLN, LGALS4, FRG2C, MTATP6P19

Transcription factor: IRF4 (interferon regulatory factor 4)
